Adiponectin Synthesis Declines in Insulin Resistance
Homo sapiens, Enrichr library Elsevier Pathway Collection

Set type: genes taking part in a curated pathway
Resource: http://www.transgene.ru/disease-pathways/

Genes (44):
- DDIT3 (DNA damage inducible transcript 3)
- IGF1 (insulin like growth factor 1)
- IGF1R (insulin like growth factor 1 receptor)
- EIF2AK3 (eukaryotic translation initiation factor 2 alpha kinase 3)
- PRKACA (protein kinase cAMP-activated catalytic subunit alpha)
- IL6 (interleukin 6)
- IRS2 (insulin receptor substrate 2)
- SOS1 (SOS Ras/Rac guanine nucleotide exchange factor 1)
- CREB1 (cAMP responsive element binding protein 1)
- MAPK1 (mitogen-activated protein kinase 1)
- RXRA (retinoid X receptor alpha)
- CEBPA (CCAAT enhancer binding protein alpha)
- TNF (tumor necrosis factor)
- CEBPB (CCAAT enhancer binding protein beta)
- HSPA5 (heat shock protein family A (Hsp70) member 5)
- IRS1 (insulin receptor substrate 1)
- MAPK3 (mitogen-activated protein kinase 3)
- ATF4 (activating transcription factor 4)
- EIF2S1 (eukaryotic translation initiation factor 2 subunit alpha)
- JAK2 (Janus kinase 2)
- INS (insulin)
- PKIA (cAMP-dependent protein kinase inhibitor alpha)
- SHC1 (SHC adaptor protein 1)
- IL6ST (interleukin 6 cytokine family signal transducer)
- ADIPOQ (adiponectin, C1Q and collagen domain containing)
- TNFRSF1A (TNF receptor superfamily member 1A)
- IL6R (interleukin 6 receptor)
- MAP2K2 (mitogen-activated protein kinase kinase 2)
- PIK3R1 (phosphoinositide-3-kinase regulatory subunit 1)
- RAF1 (Raf-1 proto-oncogene, serine/threonine kinase)
- INSR (insulin receptor)
- PPARG (peroxisome proliferator activated receptor gamma)
- GRB2 (growth factor receptor bound protein 2)
- MYC (MYC proto-oncogene, bHLH transcription factor)
- FOXO1 (forkhead box O1)
- SIRT1 (sirtuin 1)
- STAT3 (signal transducer and activator of transcription 3)
- FOS (Fos proto-oncogene, AP-1 transcription factor subunit)
- ATF3 (activating transcription factor 3)
- NFATC4 (nuclear factor of activated T cells 4)
- JUN (Jun proto-oncogene, AP-1 transcription factor subunit)
- JAK1 (Janus kinase 1)
- MAP2K1 (mitogen-activated protein kinase kinase 1)
- AKT1 (AKT serine/threonine kinase 1)
